MNT (Homo sapiens): relations recorded in MSigDB transcription factor motif sets

MNT has its expression controlled by AHR; AR; ARNT; BACH1; BACH2; BPTF; CDX2; CEBPA; EGR1; EGR2; EGR3; EGR4; ESR1; ESRRA; GCM1; GTF3A; ITGAL; JUN; MAFG; MAX; MAZ; MTF1; MYB; MYC; MYCN.
MNT has its expression controlled by NF1; NFE2; NFE2L1; NFE2L2; PAX4; PAX5; PAX8; POU2F1; PPARA; SF1; SP1; STAT3; TEAD1; TFCP2; VDR; VSX1; YY1.